establishment of protein localization to membrane
Pseudomonas aeruginosa PAO1, Gene Ontology annotations

The directed movement of a protein to a specific location in a membrane.

Identifier: GO:0090150
Synonyms: establishment of protein localisation in membrane; establishment of protein localization in membrane
Parent terms: is a establishment of protein localization; is a localization within membrane
Child terms with annotated genes: protein targeting to membrane (4); protein insertion into membrane (7)
Aspect: biological process
Evidence codes: IEA electronic annotation

Genes annotated directly (1):
- ftsY (signal recognition particle receptor FtsY): involved in, IEA

Further genes annotated to more specific terms (10):
- ffh (signal recognition particle protein Ffh)
- PA2543 (hypothetical protein)
- secY (preprotein translocase subunit SecY)
- PA3800 (outer membrane protein assembly factor BamB)
- bamD
- PA5568 (inner membrane protein translocase subunit YidC)
- flhF (flagellar biosynthesis regulator FlhF)
- PA2045 (membrane protein insertion efficiency factor)
- opr86 (outer membrane protein Opr86)
- omlA (outer membrane lipoprotein OmlA)
